Disease: Neurodevelopmental Disorder with Seizures and Brain Abnormalities
Species: Rattus norvegicus
Database: Rat Genome Database disease ontology annotations
Description: An autosomal recessive neurologic disorder characterized by global developmental delay and onset of seizures in the first months of life associated with structural brain defects on brain imaging. Caused by homozygous mutation in the CLCN3 gene on chromosome 4q33.
Identifier: DOID:9001042
Synonyms: NEDSBA
Parent terms: is a epilepsy; is a Neurodevelopmental Disorders; is a Nervous System Malformations
Evidence codes: ISO sequence orthology

Genes annotated directly (1):
- Clcn3 (Cl-/H+ antiporter 3): ISO from OMIM
